SW48
Homo sapiens, Enrichr library DepMap CRISPR GeneDependency CellLines 2023

Set type: genes whose CRISPR knockout reduces the fitness of a cancer cell line
Resource: https://depmap.org/

Genes (330):
WARS2, KRTAP5-1, DENND10, STN1, RPRD1B, ARPP19, FAM25A, TAF3, UMPS, ATP5MG, RB1CC1, YWHAZ, PDCD5, SUZ12, LRRC71, PARL, SHISA5, TWF1, MBNL1, RND1, CNFN, SMS, XRCC2, KIAA1143, ZRANB2,
MDM2, HUS1, MT1X, FERMT1, GLRX5, TRIM61, STARD7, CIRSR, UBE2S, KIF14, ATP5PF, TACC3, SLC25A5, POT1, RPL36A, BCAP31, TTC7A, DPY30, TEFM, KRTAP21-1, METTL1, LCE1F, DNAJC19, CEP97, IGLON5,
RRN3, PRKRIP1, CDC42EP2, TUBD1, PLEKHM1, TEDC1, THOC6, SCAF4, FAAP20, UBE2H, NFE2L3, WRN, CRYGD, CEND1, KRTAP19-7, TUBE1, TAF9, RTTN, NDUFA5, MEAF6, DRG1, TAF1D, PPP1R1A, THAP5, ATP5MC1,
MIMS1, GMNN, LST1, FURIN, NSMCE1, EEF1A1, CDC42SE1, IL9R, FCGR1A, OR1E2, AP3S1, PF4, COXFA4, MEMO1, ATXN10, CACYBP, POC1A, SNRNP48, PCM1, ITGB5, NDUFB1, PDCD6IP, PTMS, SIGLEC11, C17orf58,
VPS45, RPL13A, FBLIM1, TLCD1, SLC7A5, ENSA, TRMT10C, NPM1, GRAP, RPSA, GAB4, MARCHF9, PTTG1, SLC2A1, UBB, SDHAF1, CCDC137, NDUFB8, JUNB, PALB2, ASPM, MANSC4, DPCD, CDC25A, HYLS1,
ASH2L, CRAMP1, PFAS, KAT7, RPUSD4, FAM50A, DEFB129, SINHCAF, KXD1, C9orf78, NIPBL, CSDE1, GOLGA8N, LCE1B, HMGN1, PDZK1, ANKRD65, NME2, RUNX2, VEZT, MANF, MRE11, CTNNB1, CIT, CPD,
PCNT, OR9A2, SPRR1B, CAMLG, PFDN4, NSMCE4A, HIGD2A, TEDC2, OR2V1, MT2A, GPAT2, PRUNE1, RNASEK, SPRR1A, ALDOC, TSEN34, PPP4R3A, ZNF322, SC5D, MLX, MRPL3, ANKRD49, GATAD2A, ZC3H13, NDUFA2,
KIAA2013, GART, RPS2, INTS4, RNF168, GAGE12H, TMEM230, ZNHIT1, CILP2, RPL21, SETD2, RPL22L1, DSTN, STEEP1, BRD2, MED24, C3orf38, PRCC, RPL35A, CEP55, TAF13, PGPEP1, GON4L, EP300, SERF2,
RRAD, DPY19L2, ISYNA1, SETDB1, FAM168A, NXT1, ANXA8L1, GOT2, RNF181, TOR2A, WDR70, RSRC2, CYP27B1, UBIAD1, COX5B, REST, GGTLC1, PIK3CA, SMIM7, COX11, OR4K15, SPAG5, WDR36, GET1, KMT2D,
TCF7L2, OR10A4, CACNB3, UBE2Z, SSBP3, LENG1, CDK5RAP2, YJEFN3, ADSS2, TAF5L, SAP130, DNAJB6, YWHAG, MED7, BAP1, H1-2, TIMM17A, ATP5MC2, SMG1, SCG5, LLPH, RPL7L1, TOX4, MAGEH1, PRPF39,
SNRPD3, XAGE3, TADA2B, WHR1, NOSIP, MDM4, PIGH, OR10C1, COX6C, RPL23A, SLC3A2, POLR1G, DPPA3, HNRNPA1, KRTAP4-3, ITGAV, EGFR, OR4D2, TIMM10B, RBM10, PTBP1, VOPP1, ATP5ME, PEF1, RPL6,
RPL15, YAP1, NUTM2A, MYL6, OR1D5, SLC25A26, ALG10B, CAD, LCE2C, CEP152, MRPL14, H2AC7, FOXO3, HAPLN4, LGALS9, VTI1B, MED23, RAB6A, HYCC2, NAMPT, PTOV1, KRTAP10-9, OR6C6, SDHB, SLC25A38,
VCF2, ILK, OR9G1, SRSF9, NDUFAF2, NDE1, OR4C46, GCN1, TMX2, EHMT2, CS, COIL, EMC4, OR4K1, UNC119, BRCA2, DNAJA1, TSPAN31, ZSWIM7, FPGS, MT1G, INS, VPS16, RCC1L, OR4N5,
XKR8, PIGS, RPS10, LGALS9B, DUXA
